GO term: lactose synthase activity
Species: Macaca mulatta
Database: Gene Ontology annotations
Description: Catalysis of the reaction: UDP-galactose + D-glucose = UDP + lactose.
Identifier: GO:0004461
Parent terms: is a UDP-galactosyltransferase activity
Aspect: molecular function
Evidence codes: IEA electronic annotation

Genes annotated directly (2):
- B4GALT1 (beta-1,4-galactosyltransferase 1): enables, IEA
- LALBA (lactalbumin alpha): enables, IEA
